Gene list: Caov-3
Species: Homo sapiens
Database: Harmonizome dataset Sanger Dependency Map Cancer Cell Line Proteomics
Description: cell line derived from Ovarian Carcinoma Tumour (Cell Model Passports, SIDM00919)
Link: https://cellmodelpassports.sanger.ac.uk/passports/SIDM00919
Set type: cell line
Association: gene-cell line associations by differential expression of genes across cell lines
Measurement: protein expression by mass spectrometry

Higher abundance (99):
- RNF167 (ring finger protein 167)
- PPT1 (palmitoyl-protein thioesterase 1)
- SORT1 (sortilin 1)
- MFF (mitochondrial fission factor)
- P4HB (prolyl 4-hydroxylase subunit beta)
- CEP131 (centrosomal protein 131)
- LYAR (Ly1 antibody reactive)
- SQSTM1 (sequestosome 1)
- HMGCR (3-hydroxy-3-methylglutaryl-CoA reductase)
- ENPP4 (ectonucleotide pyrophosphatase/phosphodiesterase 4)
- PDIA4 (protein disulfide isomerase family A member 4)
- ABHD11 (abhydrolase domain containing 11)
- SLC6A16 (solute carrier family 6 member 16)
- FXR1 (FMR1 autosomal homolog 1)
- GCAT (glycine C-acetyltransferase)
- BCL2L13 (BCL2 like 13)
- PTPN2 (protein tyrosine phosphatase non-receptor type 2)
- PRKCI (protein kinase C iota)
- SNAP29 (synaptosome associated protein 29)
- SPTAN1 (spectrin alpha, non-erythrocytic 1)
- POGLUT1 (protein O-glucosyltransferase 1)
- UBE4A (ubiquitination factor E4A)
- CNPY2 (canopy FGF signaling regulator 2)
- HSCB (HscB mitochondrial iron-sulfur cluster cochaperone)
- SCP2 (sterol carrier protein 2)
- OCIAD1 (OCIA domain containing 1)
- MRPL53 (mitochondrial ribosomal protein L53)
- CALR (calreticulin)
- TRIP11 (thyroid hormone receptor interactor 11)
- TYMP (thymidine phosphorylase)
- BCKDHB (branched chain keto acid dehydrogenase E1 subunit beta)
- MEF2B (myocyte enhancer factor 2B)
- MRPL40 (mitochondrial ribosomal protein L40)
- GPX7 (glutathione peroxidase 7)
- STEAP4 (STEAP4 metalloreductase)
- CFAP70 (cilia and flagella associated protein 70)
- NME7 (NME/NM23 family member 7)
- BAIAP2 (BAR/IMD domain containing adaptor protein 2)
- PPP1R9B (protein phosphatase 1 regulatory subunit 9B)
- PABPC3 (poly(A) binding protein cytoplasmic 3)
- GIT2 (GIT ArfGAP 2)
- MRPL55 (mitochondrial ribosomal protein L55)
- LACTB2 (lactamase beta 2)
- TRAM1 (translocation associated membrane protein 1)
- SEC62 (SEC62 preprotein translocation factor)
- PFKM (phosphofructokinase, muscle)
- ARFRP1 (ARF related protein 1)
- TUB (TUB bipartite transcription factor)
- UBXN4 (UBX domain protein 4)
- NFU1 (NFU1 iron-sulfur cluster scaffold)
- ATPAF1 (ATP synthase mitochondrial F1 complex assembly factor 1)
- USP33 (ubiquitin specific peptidase 33)
- PDIA3 (protein disulfide isomerase family A member 3)
- ICAM1 (intercellular adhesion molecule 1)
- FKBP2 (FKBP prolyl isomerase 2)
- SARS2 (seryl-tRNA synthetase 2, mitochondrial)
- TXNDC12 (thioredoxin domain containing 12)
- FCF1 (FCF1 rRNA-processing protein)
- RALA (RAS like proto-oncogene A)
- PRKCSH (PRKCSH beta subunit of glucosidase II)
- HERC2 (HECT and RLD domain containing E3 ubiquitin protein ligase 2)
- MMRN1 (multimerin 1)
- PPIB (peptidylprolyl isomerase B)
- RABL3 (RAB, member of RAS oncogene family like 3)
- PCM1 (pericentriolar material 1)
- BCKDHA (branched chain keto acid dehydrogenase E1 subunit alpha)
- LAMA3 (laminin subunit alpha 3)
- EDRF1 (erythroid differentiation regulatory factor 1)
- PACSIN3 (protein kinase C and casein kinase substrate in neurons 3)
- DNAJC11 (DnaJ heat shock protein family (Hsp40) member C11)
- TFG (trafficking from ER to golgi regulator)
- RBMS2 (RNA binding motif single stranded interacting protein 2)
- SDF2L1 (stromal cell derived factor 2 like 1)
- RNA5SP229 (RNA, 5S ribosomal pseudogene 229)
- DPY30 (dpy-30 histone methyltransferase complex regulatory subunit)
- ACP2 (acid phosphatase 2, lysosomal)
- TMED4 (transmembrane p24 trafficking protein 4)
- MUC1 (mucin 1, cell surface associated)
- TJP1 (tight junction protein 1)
- DDX54 (DEAD-box helicase 54)
- PABPC4 (poly(A) binding protein cytoplasmic 4)
- DNAJB11 (DnaJ heat shock protein family (Hsp40) member B11)
- USE1 (unconventional SNARE in the ER 1)
- FUNDC2 (FUN14 domain containing 2)
- PROSER2 (proline and serine rich 2)
- TPM3 (tropomyosin 3)
- TXNDC15 (thioredoxin domain containing 15)
- HLA-B (major histocompatibility complex, class I, B)
- MRPL12 (mitochondrial ribosomal protein L12)
- JAK1 (Janus kinase 1)
- CNPY3 (canopy FGF signaling regulator 3)
- CLDN3 (claudin 3)
- SLU7 (spliceosome associated SLU7)
- EZR (ezrin)
- SUMF1 (sulfatase modifying factor 1)
- DYNLL1 (dynein light chain LC8-type 1)
- GOLGB1 (golgin B1)
- SPECC1L (sperm antigen with calponin homology and coiled-coil domains 1 like)
- RAB18 (RAB18, member RAS oncogene family)

Lower abundance (98):
- GTF3C4 (general transcription factor IIIC subunit 4)
- PRMT3 (protein arginine methyltransferase 3)
- ISCU (iron-sulfur cluster assembly enzyme)
- SELENOF (selenoprotein F)
- RNF126 (ring finger protein 126)
- WDHD1 (WD repeat and HMG-box DNA binding protein 1)
- L1TD1 (LINE1 type transposase domain containing 1)
- RPS6KA3 (ribosomal protein S6 kinase A3)
- SART3 (spliceosome associated factor 3, U4/U6 recycling protein)
- HERC1 (HECT and RLD domain containing E3 ubiquitin protein ligase family member 1)
- WDR48 (WD repeat domain 48)
- RBSN (rabenosyn, RAB effector)
- DDX6 (DEAD-box helicase 6)
- NLN (neurolysin)
- FLJ31662
- SACM1L (SAC1 like phosphatidylinositide phosphatase)
- HMGN3-AS1 (HMGN3 antisense RNA 1)
- NLRX1 (NLR family member X1)
- GINS2 (GINS complex subunit 2)
- GABPA (GA binding protein transcription factor subunit alpha)
- MACROD1 (mono-ADP ribosylhydrolase 1)
- TRBV7-1 (T cell receptor beta variable 7-1 (non-functional))
- TFAP4 (transcription factor AP-4)
- SH3KBP1 (SH3 domain containing kinase binding protein 1)
- DPYSL3 (dihydropyrimidinase like 3)
- MAPT (microtubule associated protein tau)
- WDFY1 (WD repeat and FYVE domain containing 1)
- CIZ1 (CDKN1A interacting zinc finger protein 1)
- PRPF39 (pre-mRNA processing factor 39)
- VAV1 (vav guanine nucleotide exchange factor 1)
- TBC1D4 (TBC1 domain family member 4)
- WDR82 (WD repeat domain 82)
- CPPED1 (calcineurin like phosphoesterase domain containing 1)
- DLGAP4 (DLG associated protein 4)
- ACAD10 (acyl-CoA dehydrogenase family member 10)
- MTFR1L (mitochondrial fission regulator 1 like)
- BLM (BLM RecQ like helicase)
- MYL9 (myosin light chain 9)
- CYGB (cytoglobin)
- MUC2 (mucin 2, oligomeric mucus/gel-forming)
- TAMM41 (TAM41 mitochondrial translocator assembly and maintenance homolog)
- TNS3 (tensin 3)
- MTFP1 (mitochondrial fission process 1)
- RBFOX2 (RNA binding fox-1 homolog 2)
- NEURL4 (neuralized E3 ubiquitin protein ligase 4)
- PIBF1 (progesterone immunomodulatory binding factor 1)
- EXOSC6 (exosome component 6)
- ZFAND5 (zinc finger AN1-type containing 5)
- AUH (AU RNA binding methylglutaconyl-CoA hydratase)
- DHODH (dihydroorotate dehydrogenase (quinone))
- ARHGEF34P (Rho guanine nucleotide exchange factor 34, pseudogene)
- TRIM24 (tripartite motif containing 24)
- CTNNBL1 (catenin beta like 1)
- CEP41 (centrosomal protein 41)
- MPHOSPH6 (M-phase phosphoprotein 6)
- FSD1 (fibronectin type III and SPRY domain containing 1)
- NAA20 (N-alpha-acetyltransferase 20, NatB catalytic subunit)
- ANO6 (anoctamin 6)
- TERF2 (telomeric repeat binding factor 2)
- TRAF4 (TNF receptor associated factor 4)
- TOP2B (DNA topoisomerase II beta)
- LRRC41 (leucine rich repeat containing 41)
- BLOC1S6 (biogenesis of lysosomal organelles complex 1 subunit 6)
- OSBPL1A (oxysterol binding protein like 1A)
- RWDD1 (RWD domain containing 1)
- WDR5 (WD repeat domain 5)
- TXLNG (taxilin gamma)
- GEMIN8 (gem nuclear organelle associated protein 8)
- RRN3 (RNA polymerase I transcription factor RRN3)
- FOXK1 (forkhead box K1)
- TAOK1 (TAO kinase 1)
- SMAD5 (SMAD family member 5)
- OR4A7P (olfactory receptor family 4 subfamily A member 7 pseudogene)
- NAT14 (N-acetyltransferase 14 (putative))
- TPRKB (TP53RK binding protein)
- RPS6KA1 (ribosomal protein S6 kinase A1)
- DICER1 (dicer 1, ribonuclease III)
- HSDL1 (hydroxysteroid dehydrogenase like 1)
- MSK32
- MLKL (mixed lineage kinase domain like pseudokinase)
- C8orf33 (chromosome 8 open reading frame 33)
- CADM1 (cell adhesion molecule 1)
- KIF2A (kinesin family member 2A)
- HECTD3 (HECT domain E3 ubiquitin protein ligase 3)
- ATP13A1 (ATPase 13A1)
- BDH2 (3-hydroxybutyrate dehydrogenase 2)
- PLPP6 (phospholipid phosphatase 6)
- SETD7 (SET domain containing 7, histone lysine methyltransferase)
- CCDC170 (coiled-coil domain containing 170)
- TP53RK (TP53 regulating kinase)
- CCDC85C (coiled-coil domain containing 85C)
- PALS2 (protein associated with LIN7 2, MAGUK p55 family member)
- PFAS (phosphoribosylformylglycinamidine synthase)
- INSR (insulin receptor)
- EI24 (EI24 autophagy associated transmembrane protein)
- SH3PXD2B (SH3 and PX domains 2B)
- UTP6 (UTP6 small subunit processome component)
- EIF1AY (eukaryotic translation initiation factor 1A Y-linked)
